Organism: Homo sapiens
Source: Harmonizome dataset COMPARTMENTS Curated Protein Localization Evidence Scores
Set type: cellular component
Association: protein-cellular component associations by integrating evidence from manual literature curation
Measurement: association by literature curation

Genes (7):
FCN1 CUBN SERPINE2 PLG PCSK9 APOE ARSA

Gene list: extrinsic component of external side of plasma membrane
The component of a plasma membrane consisting of gene products and protein complexes that are loosely bound to its external surface, but not integrated into the hydrophobic region. (Gene Ontology, GO_0031232)
